Gene set: Median cleft lip
Species: Homo sapiens
Database: Enrichr library DisGeNET
Set type: genes associated with a disease
Resource: https://www.disgenet.org

Genes (10):
TCTN3 NEK1 ALX3 GJA1 PIGN OFD1 DDX59 HYLS1 TGIF1 RIPK4
